GO term: Bergmann glial cell differentiation
Species: Mus musculus
Database: Gene Ontology annotations
Description: The process in which neuroepithelial cells of the neural tube give rise to Brgmann glial cells, specialized bipotential progenitors cells of the cerebellum. Differentiation includes the processes involved in commitment of a cell to a specific fate.
Identifier: GO:0060020
Parent terms: is a astrocyte differentiation
Aspect: biological process
Evidence codes: IDA direct assay; IEA electronic annotation; IGI genetic interaction; IMP mutant phenotype

Genes annotated directly (11):
- Ptpn11 (protein tyrosine phosphatase, non-receptor type 11): acts upstream of or within, IGI with Map2k1 PMID:24431450; IMP PMID:24431450
- Mapk1 (mitogen-activated protein kinase 1): acts upstream of or within, IGI with Mapk3 PMID:24431450 | involved in, IEA
- Gfap (glial fibrillary acidic protein): acts upstream of or within, IMP (occurs in cerebellum; results in acquisition of features of Bergmann glial cell) PMID:10816608
- Abl2 (ABL proto-oncogene 2, non-receptor tyrosine kinase): acts upstream of or within, IGI with Abl1 (occurs in cerebellum) PMID:20980600 | involved in, IEA
- Shh (sonic hedgehog signaling molecule): acts upstream of or within, IDA (occurs in cerebellum; results in acquisition of features of Bergmann glial cell) PMID:10375501
- Plpp3 (phospholipid phosphatase 3): acts upstream of or within, IMP PMID:21319224
- Mapk3 (mitogen-activated protein kinase 3): acts upstream of or within, IGI with Mapk1 PMID:24431450 | involved in, IEA
- Abl1 (Abl proto-oncogene 1, non-receptor tyrosine kinase): acts upstream of or within, IGI with Abl2 (occurs in cerebellum) PMID:20980600 | involved in, IEA
- Map2k1 (mitogen-activated protein kinase kinase 1): acts upstream of or within, IGI with Ptpn11 PMID:24431450
- Vim (vimentin): acts upstream of or within, IMP (occurs in cerebellum; results in acquisition of features of Bergmann glial cell) PMID:10816608
- Ttc21b (tetratricopeptide repeat domain 21B): acts upstream of or within, IMP (occurs in cerebellum posterior lobe) PMID:29615573
